Organism: Homo sapiens
Source: MSigDB 2026.2.Hs, Human Phenotype Ontology

Members (57):
ADA, AK2, AKT1, ALG14, ANTXR2, ARVCF, ATM, CDKN1B, CDKN2B, CHD7, COMT, DCLRE1C, EPG5, ERCC8, FOXN1, FRAS1, FREM2, G6PC3, GP1BB, HIRA, IL2RG, JMJD1C, KMT2D, LTBP4, MCM10,
MEN1, MTHFR, NEK9, NSMCE3, ORAI1, PEX5, PI4KA, PLXND1, POLD3, POLR1B, POLR1C, POLR1D, POLR3A, PTEN, RAG1, RAG2, RORC, RREB1, SEC24C, SEL1L, SKIC2, SKIC3, TBX1, TBX2, TCOF1,
TFAP2A, TNF, TP63, TTC7A, UFD1, VANGL2, WAS

Gene list: HP_ABNORMAL_THYMUS_MORPHOLOGY
Abnormal thymus morphology. Abnormality of the thymus, an organ located in the upper anterior portion of the chest cavity just behind the sternum and whose main function is to provide an environment for T lymphocyte maturation. [https://orcid.org/0000-0002-0736-9199]
Exact source: HP:0000777
